Organism: Homo sapiens
Source: Gene Ontology annotations
Aspect: molecular function
Evidence codes: IDA direct assay

Genes annotated directly (1):
- FCGR1A: enables, IDA PMID:11711607

GO term: high-affinity IgG receptor activity
Combining with high affinity with an immunoglobulin of an IgG isotype via the Fc region, and transmitting the signal from one side of the membrane to the other to initiate a change in cell activity.
Identifier: GO:0019771
Synonyms: high affinity IgG receptor activity
Parent terms: is a IgG receptor activity
